spermidine transmembrane transporter activity
Mus musculus, Gene Ontology annotations

Enables the transfer of spermidine, N-(3-aminopropyl)-1,4-diaminobutane, from one side of a membrane to the other.

Identifier: GO:0015606
Parent terms: is a polyamine transmembrane transporter activity
Aspect: molecular function
Evidence codes: IDA direct assay; IEA electronic annotation; ISO sequence orthology; ISS sequence or structural similarity

Genes annotated directly (5):
- Pou2f2 (POU domain, class 2, transcription factor 2): enables, IDA PMID:23458604
- Slc22a1 (solute carrier family 22 (organic cation transporter), member 1): enables, IDA PMID:23458604
- Slc22a16 (solute carrier family 22 (organic cation transporter), member 16): enables, ISS; ISO
- Slc22a3 (solute carrier family 22 (organic cation transporter), member 3): enables, ISS; ISO; IEA
- Slc45a4 (solute carrier family 45, member 4): enables, ISS; ISO
